Organism: Homo sapiens
Source: Harmonizome dataset HuGE Navigator Gene-Phenotype Associations
Set type: phenotype
Association: gene-phenotype associations by automated GWAS curation
Measurement: genetic association by text-mining

Genes (25):
ADORA2A, APOC1, APOE, BDNF, CDH13, CHRNA4, COMT, DRD2, DRD4, DTNBP1, GBA1, HTR3A, HTR3B, HTR3C, HTR3D, HTR3E, MAPT, MIR137, MIR137HG, NOS1, PINK1, PRKN, SLC6A3, SLC6A4, TPH2

Set: Visual Perception
